# LU-135

Organism: Homo sapiens
Source: Harmonizome dataset Sanger Dependency Map Cancer Cell Line Proteomics
Set type: cell line
Association: gene-cell line associations by differential expression of genes across cell lines
Measurement: protein expression by mass spectrometry

cell line derived from Small Cell Lung Carcinoma Tumour (Cell Model Passports, SIDM00294)

Higher abundance (98):
- ABI2 (abl interactor 2)
- SAMD1 (sterile alpha motif domain containing 1)
- STXBP1 (syntaxin binding protein 1)
- MORC2 (MORC family CW-type zinc finger 2)
- UBA2 (ubiquitin like modifier activating enzyme 2)
- TLE3 (TLE family member 3, transcriptional corepressor)
- SGTA (small glutamine rich tetratricopeptide repeat co-chaperone alpha)
- XRCC1 (X-ray repair cross complementing 1)
- ARMC6 (armadillo repeat containing 6)
- FAF1 (Fas associated factor 1)
- PTPN6 (protein tyrosine phosphatase non-receptor type 6)
- PSPC1 (paraspeckle component 1)
- KPNA6 (karyopherin subunit alpha 6)
- CHAF1B (chromatin assembly factor 1 subunit B)
- FXR2 (FMR1 autosomal homolog 2)
- HMGN2 (high mobility group nucleosomal binding domain 2)
- SNCB (synuclein beta)
- MFN1 (mitofusin 1)
- C12orf57 (chromosome 12 open reading frame 57)
- CDCA8 (cell division cycle associated 8)
- SPC25 (SPC25 component of NDC80 kinetochore complex)
- IRGQ (immunity related GTPase Q)
- ZFAND5 (zinc finger AN1-type containing 5)
- GLCE (glucuronic acid epimerase)
- DDT (D-dopachrome tautomerase)
- ABAT (4-aminobutyrate aminotransferase)
- BLMH (bleomycin hydrolase)
- CDKN2D (cyclin dependent kinase inhibitor 2D)
- CIRBP (cold inducible RNA binding protein)
- NAPA (NSF attachment protein alpha)
- UBE2T (ubiquitin conjugating enzyme E2 T)
- LOC105376797
- THOP1 (thimet oligopeptidase 1)
- PRPH (peripherin)
- MBTD1 (mbt domain containing 1)
- SUPT6H (SPT6 homolog, histone chaperone and transcription elongation factor)
- TXLNA (taxilin alpha)
- POLDIP3 (DNA polymerase delta interacting protein 3)
- RPA2 (replication protein A2)
- AKAP8L (A-kinase anchoring protein 8 like)
- PAFAH1B3 (platelet activating factor acetylhydrolase 1b catalytic subunit 3)
- IGF2BP1 (insulin like growth factor 2 mRNA binding protein 1)
- TPX2 (TPX2 microtubule nucleation factor)
- TRIM24 (tripartite motif containing 24)
- ASS1 (argininosuccinate synthase 1)
- IFIT1 (interferon induced protein with tetratricopeptide repeats 1)
- STMN1 (stathmin 1)
- COL1A2 (collagen type I alpha 2 chain)
- RUFY3 (RUN and FYVE domain containing 3)
- TBCB (tubulin folding cofactor B)
- CHD7 (chromodomain helicase DNA binding protein 7)
- ELAVL2 (ELAV like RNA binding protein 2)
- MFSD1 (major facilitator superfamily domain containing 1)
- SAE1 (SUMO1 activating enzyme subunit 1)
- ENY2 (ENY2 transcription and export complex 2 subunit)
- UBE2S (ubiquitin conjugating enzyme E2 S)
- GPSM1 (G protein signaling modulator 1)
- URB2 (URB2 ribosome biogenesis homolog)
- PSIP1 (PC4 and SRSF1 interacting protein 1)
- SPC24 (SPC24 component of NDC80 kinetochore complex)
- ZNF428 (zinc finger protein 428)
- ACOT7 (acyl-CoA thioesterase 7)
- COXFA4L3 (cytochrome c oxidase associated subunit FA4L3)
- KNSTRN (kinetochore localized astrin (SPAG5) binding protein)
- NFIA (nuclear factor I A)
- CHD3 (chromodomain helicase DNA binding protein 3)
- SUPT4H1 (SPT4 homolog, DSIF elongation factor subunit)
- SH3GLB1 (SH3 domain containing GRB2 like, endophilin B1)
- KLC1 (kinesin light chain 1)
- PQBP1 (polyglutamine binding protein 1)
- HSPBP1 (HSPA (Hsp70) binding protein 1)
- IRF2BPL (interferon regulatory factor 2 binding protein like)
- TUBB2B (tubulin beta 2B class IIb)
- PPP5C (protein phosphatase 5 catalytic subunit)
- RABEP1 (rabaptin, RAB GTPase binding effector protein 1)
- ASPSCR1 (ASPSCR1 tether for SLC2A4, UBX domain containing)
- MAP2 (microtubule associated protein 2)
- LSM14A (LSM14A mRNA processing body assembly factor)
- ANKFY1 (ankyrin repeat and FYVE domain containing 1)
- SMARCD1 (SWI/SNF related BAF chromatin remodeling complex subunit D1)
- SMARCC2 (SWI/SNF related BAF chromatin remodeling complex subunit C2)
- ZC3H4 (zinc finger CCCH-type containing 4)
- SSBP3 (single stranded DNA binding protein 3)
- DHPS (deoxyhypusine synthase)
- TUBB2A (tubulin beta 2A class IIa)
- PIN1 (peptidylprolyl cis/trans isomerase, NIMA-interacting 1)
- RAD23A (RAD23 nucleotide excision repair protein A)
- NEUROD1 (neuronal differentiation 1)
- ZC2HC1A (zinc finger C2HC-type containing 1A)
- SMYD3 (SET and MYND domain containing 3)
- PUM1 (pumilio RNA binding family member 1)
- RBBP4 (RB binding protein 4, chromatin remodeling factor)
- MBD3 (methyl-CpG binding domain protein 3)
- EIF2B3 (eukaryotic translation initiation factor 2B subunit gamma)
- TP73 (tumor protein p73)
- MTA1 (metastasis associated 1)
- KLC2 (kinesin light chain 2)
- ENO2 (enolase 2)

Lower abundance (100):
AASTH16, ADAM17, ANKS1B, APLP2, ARHGEF12, ARL15, ARPC1B, ARPC4, ATL3, ATP1A1, BMI1, CCNT1, CEP78, CGREF1, CTSC, DHRS4, DPM1, ERLIN2, ETFA, ETFDH, EXOC3, FGD3, FLII, FMNL2, GALNT3,
GLB1, GMPR2, GNAI2, GTF2H1, HEXA, KIAA0319L, KIF18A, LCLAT1, LDAH, LEMD2, LMAN2L, LMF2, LMTK2, LOC100421265, LRRFIP1, MARCKS, MID1, MLEC, MLST8, MROH6, MRPL16, MRPL20, MRPS17, MRPS21, MRPS34,
MUC1, MVK, MYO5C, NAA30, NAT10, NDUFA8, NDUFAF7, NDUFS5, NEDD4L, NKX2-1, NPEPL1, OLFM4, PCYOX1, PDHA1, PDIA6, PDLIM2, PIGT, PMM2, POLG2, PRKDC, PTPN23, PVR, RAB1B, RAP2B, RBMS1,
RGS19, RLF, RMI2, S100A10, SLC25A3, SLC9A6, SPCS2, SPCS3, SSR3, STT3A, STT3B, SUCLG2, SVIL, TAP2, TCEAL3, TMED5, TMED9, TMEM109, TMOD3, TNFRSF10A, TOR1B, TRNT1, TTYH3, UBAC2, VDAC1

Link: https://cellmodelpassports.sanger.ac.uk/passports/SIDM00294
